Organism: Homo sapiens
Source: DisGeNET, all sources
Class: Disease or Syndrome

Score 0.1 to 0.3 (26):
- ABCA4 (ATP binding cassette subfamily A member 4)
- PRPH2 (peripherin 2)
- CDH3 (cadherin 3)
- PROM1 (prominin 1)
- EFEMP1 (EGF-like fibulin extracellular matrix protein 1)
- CRX (cone-rod homeobox)
- IMPG1 (interphotoreceptor matrix proteoglycan 1)
- GUCA1A (guanylate cyclase activator 1A)
- RPGR (retinitis pigmentosa GTPase regulator)
- BEST1 (bestrophin 1)
- CRB1 (crumbs cell polarity complex component 1)
- EYS (EGF-like photoreceptor maintenance factor)
- CNGA1 (cyclic nucleotide gated channel subunit alpha 1)
- RP2 (RP2 activator of ARL3 GTPase)
- SLC19A1 (solute carrier family 19 member 1)
- ELOVL4 (ELOVL fatty acid elongase 4)
- USH2A (usherin)
- RAB28 (RAB28, member RAS oncogene family)
- ATF6 (activating transcription factor 6)
- IMPG2 (interphotoreceptor matrix proteoglycan 2)
- CNGB3 (cyclic nucleotide gated channel subunit beta 3)
- CEP290 (centrosomal protein 290)
- COL18A1 (collagen type XVIII alpha 1 chain)
- NIPAL1 (NIPA like domain containing 1)
- CERKL (CERK like autophagy regulator)
- PCARE (photoreceptor cilium actin regulator)

Score below 0.1, mostly text-mined (26):
- TST (thiosulfate sulfurtransferase)
- PRPH (peripherin)
- RDH5 (retinol dehydrogenase 5)
- ALDH3A2 (aldehyde dehydrogenase 3 family member A2)
- AMD1 (adenosylmethionine decarboxylase 1)
- AMD1P2 (adenosylmethionine decarboxylase 1 pseudogene 2)
- CDKN2A (cyclin dependent kinase inhibitor 2A)
- CDKN2D (cyclin dependent kinase inhibitor 2D)
- CTNNA1 (catenin alpha 1)
- ECM1 (extracellular matrix protein 1)
- EGF (epidermal growth factor)
- ERG (ETS transcription factor ERG)
- F9 (coagulation factor IX)
- GNB3 (G protein subunit beta 3)
- GNGT2 (G protein subunit gamma transducin 2)
- IL2RG (interleukin 2 receptor subunit gamma)
- PEX1 (peroxisomal biogenesis factor 1)
- REG1A (regenerating family member 1 alpha)
- ROM1 (retinal outer segment membrane protein 1)
- RPE (ribulose-5-phosphate-3-epimerase)
- TIMP3 (TIMP metallopeptidase inhibitor 3)
- TSPAN7 (tetraspanin 7)
- IL23A (interleukin 23 subunit alpha)
- PITPNM3 (PITPNM family member 3)
- MFSD8 (major facilitator superfamily domain containing 8)
- H3P13 (H3 histone pseudogene 13)

Disease: Macular dystrophy
UMLS: C0730292
